Joint tenderness
Homo sapiens, DisGeNET, all sources

UMLS: C0240094
Class: Sign or Symptom

Score 0.1 to 0.3 (1):
CRP

Score below 0.1, mostly text-mined (18):
- ESR1 (estrogen receptor 1)
- CDAN1 (codanin 1)
- HLA-DRB1 (major histocompatibility complex, class II, DR beta 1)
- AR (androgen receptor)
- CCR6 (C-C motif chemokine receptor 6)
- ELANE (elastase, neutrophil expressed)
- IL17A (interleukin 17A)
- LEP (leptin)
- MTX1 (metaxin 1)
- PON1 (paraoxonase 1)
- PRTN3 (proteinase 3)
- TNF (tumor necrosis factor)
- TNFRSF1B (TNF receptor superfamily member 1B)
- IL17D (interleukin 17D)
- MYDGF (myeloid derived growth factor)
- IL27 (interleukin 27)
- MIR196A2 (microRNA 196a-2)
- MIR499A (microRNA 499a)
